Gene set: nucleobase-containing compound metabolic process (part 1 of 2)
Species: Homo sapiens
Database: Harmonizome dataset GO Biological Process Annotations 2015
Description: Any cellular metabolic process involving nucleobases, nucleosides, nucleotides and nucleic acids. (Gene Ontology, GO_0006139)
Link: http://amigo.geneontology.org/amigo/term/GO:0006139
Set type: biological process

Genes (4022):
ZFP69, HDAC10, DHODH, TCF7L1, MEI4, SYCE3, AXIN2, WARS2, ZMIZ1, GTF2IRD1, ZNF311, CREBRF, MT-ATP8, LIG4, CNOT1, SMAD6, PRR13, BSX, FASLG, RNF2, PRPF40A, ORC4, NR4A3, SETD1A, ZNF561,
NUFIP1, ZNF639, IRF2BP2, HNRNPH1, RPL34, NUSAP1, STAT2, CCNL2, TADA1, MYF6, LSM2, PRPF6, SARS1, ZNF736, H2AB1, FTSJ1, SP6, TOP1MT, RPSA, GUCY1B1, ADSS2, ZNF687, HOXC8, MPHOSPH6, ZNF304,
CHD4, PCGF3, POLR3D, HEY1, PBX3, GINS1, FOXJ2, TERF2IP, SSBP3, MED28, TFAP2E, SSX5, ARHGAP22, ZNF841, L3MBTL2, INTS11, TREX2, NFE4, RPA4, ZNF532, RIDA, ZNF600, DHX38, ZNF395, CENPF,
CDC40, SOX1, FOXF1, ZSCAN18, GCFC2, UIMC1, AGXT2, TRIP12, PDE2A, TRMT13, ZNF251, KDM4C, MLF1, DAXX, XPA, NAXD, IRF7, ADCY4, WWC1, SMAD9, GPD1L, CCNK, RNASE7, WRNIP1, FIGLA,
STRA8, LSM11, HNRNPLL, ZNF280D, DUS4L, ZSCAN4, TOP3B, XAB2, FOXO4, EXOSC9, ZNF648, ZNF414, ZNF730, ERF, DVL2, AFF2, XRCC3, CBX4, MED13L, MPG, ATP5F1C, ZNF76, LITAF, ZNF383, SETX,
ZC3H8, RPL37, ETS1, PELO, MDC1, ZKSCAN3, SULT1E1, NFXL1, DHX32, SMC1A, TET1, KMT2D, SEH1L, SUDS3, RPS6, ZNF586, TBX6, APTX, CDKN2B, FOXG1, NOX1, SAP30BP, DMRTB1, HOXC6, DIDO1,
PSTK, DEDD2, ZNF506, ZNF587, NOL3, UTF1, NUDT1, ZNF626, ZNF420, MTAP, HEATR1, WT1, MYSM1, RPS27, ENTPD5, MED24, PTHLH, RPL5, ZNF280A, BRWD1, SRSF8, CTNND2, ZNF740, MRI1, SMARCB1,
PPIG, ZNF750, CPSF7, SETSIP, SRSF5, SEPSECS, ENY2, KHSRP, IRF4, HELLS, RPUSD3, ATP6V1A, MOV10, GTF2A1, CNOT7, YAF2, ADRA2A, HTR2B, SPIDR, ZNF513, ZNF329, TYW3, AEBP2, ZNF799, COPS5,
METTL2B, ZNF713, ZSCAN26, PURB, ZPR1, ZNF683, SMARCD3, ZBTB3, FOXD4L3, METTL3, BMAL1, DIS3, GSX1, VIPAS39, MED26, MPP2, ZC3H3, CTNNB1, ENO1, SART1, HSF2BP, ZNF100, UTP4, TAF4B, HSF2,
NBAS, TAF1, EXOSC10, CECR2, CRNKL1, RPS20, HDAC4, NOL11, CBFB, POLRMT, SIRT2, NFIB, RASL11A, ZSCAN23, PRPS2, PCGF1, MTERF1, RECQL, POLR3F, ZFC3H1, RPL18, BUD13, FAAP24, BCOR, ZNF878,
JMY, HOXC5, ELP3, CDK1, GATA2, ZNF266, CELF1, ZNF449, THOC6, CEBPE, TLE4, PROX1, HIPK3, MYPOP, SAP30, RPS4Y1, ACD, CALCRL, XPC, INO80C, GLI1, HOXB4, MRE11, ISG20, ZBTB33,
TFB2M, TBX4, ERCC5, ZNF781, DPYS, PA2G4, DFFB, RPS24, UTP25, TAF1C, MARS2, ZNF37A, PTMS, RPL41, RFX2, ZNF674, LHX4, MORF4L2, RARS2, RPUSD4, ADK, ARRB1, ERH, STN1, MED12,
DRG1, FANCG, CELF5, RANBP2, ADCY2, FOXO1, UTP20, FOXS1, HELB, KMT2E, WDR5, SIX3, INTS5, THAP1, ZNF480, VSX1, PAWR, NUP133, GATA4, ZNF669, CDCA5, ANG, ELK4, RBM26, NRF1,
MTHFD2L, MGA, TBX18, TCF20, METTL4, MUS81, VCP, BNC2, ZNF592, PRDM16, TSSK6, ZNF514, KAT2B, ZNF99, CCNH, DBP, NT5M, DDI2, N4BP2, RAG2, NCAPG, DAPK3, RNF168, ZBTB7A, E2F3,
NOP14, SON, ZCCHC8, BRCA1, RNF212, ZNF611, PTMA, EPAS1, SOX10, KLF1, SIX1, ZNF77, ZMYND11, RFX4, TRMT2B, ZSCAN21, PICK1, SMARCA4, ORC6, REL, NARS1, TLE2, ESCO2, G3BP1, CSNK2A2,
CREB1, ZNF30, UGDH, SPI1, MSL3, ZNF34, MSC, ZXDB, DNASE1, FZR1, KLF11, ETV7, ZNF45, ZNF823, TCEANC2, HDAC6, CASC3, ZNF649, IMP3, BRIP1, ZNF596, ERCC2, UBA52, CSGALNACT1, ZNF436,
MTERF3, PRKN, ZNF735, DR1, HESX1, HOXD4, RXRG, HENMT1, ZSWIM7, TRMT9B, OGA, PTF1A, CDYL, MOV10L1, CTNND1, NELFCD, HIF3A, ZNF573, TIPIN, ZNF410, NCBP2, RPS4X, TRPS1, ZBTB16, OARD1,
GUK1, PAX1, SMAD7, NR2E1, REXO2, PNN, HOXD8, ZNF775, NSUN2, AMPD1, NAXE, KAT8, UQCRC1, AAAS, ASXL1, SNRPF, PBX4, ZNF613, APOBEC2, RARS1, LSM3, RREB1, ARID4B, TGFB1, TENT4A,
ZNF675, RFX3, SFMBT1, NFAT5, PPA1, NEUROG2, NCOA6, RUNX1, NR6A1, RPL35, ZNF443, PITX2, TBX3, TARBP2, DHX16, ZNF718, RP2, TNFAIP1, HIPK2, COMMD5, PRDM8, PTBP1, NUP42, ZC3H12A, GTF2H1,
SLC29A1, ETV1, ZSCAN20, MED22, MIDEAS, TFPT, GINS4, ZNF559, JMJD1C, ZNF343, ASCL2, ZNF761, ARID3A, ACP3, IKZF1, PDE1B, THAP11, MED14, CBFA2T3, ZNF862, SESN2, POU4F2, ADCY1, ANXA1, ZNF226,
MCRS1, TDRD6, TEAD1, ZFP28, GTF2B, SS18, NCOR1, RPF2, ZNF524, LBX1, GNPNAT1, RPS11, RHOXF1, DGUOK, LHX6, BBX, SMG7, YBX3, RPS18, MNT, TDP2, PRPF39, RFX6, LBH, PPARD,
ZNF322, AFMID, JUNB, DPYD, RPL11, POM121, XRCC2, RBM39, ZNF488, LDHB, NPPB, FUS, RBL2, MYOG, TENT2, APBB1, ZNF837, FANCF, POLR3B, RAD1, ZNF606, CASK, REXO4, HES2, DDX5,
ATXN1, PHF10, ZNF227, MEF2A, PPWD1, ESX1, APLF, SF3B2, IKZF2, TRIM33, TRIP4, MCEE, ZBTB43, AGO3, L3MBTL4, ZNF41, NOLC1, ZNF605, TK1, ASZ1, TAF1A, RXRA, LRWD1, RNPC3, CNP,
SLIRP, SULT1A2, PAN2, MAP3K7, ZNF175, CNOT4, IMPDH2, HELT, OVOL1, ZNF324, GSPT1, NSD2, ZRSR2, DCLRE1C, ABLIM2, ZNF644, ARNT2, ZNF229, NUP50, KDM4A, HES6, POLA2, DDX56, HOXA7, SNAPC5,
HNF1A, UBE2L3, CHERP, ZFP62, TAF2, LDHC, ZNF517, ALKBH5, RNASET2, CRMP1, RPL37A, PLAG1, E2F7, EGR1, PHF8, TEF, TLE5, NFKB2, MAFA, RRP7A, DNASE1L3, ZNF114, ZXDC, CINP, ZSCAN10,
NEIL2, CCAR1, RNH1, ZNF672, MED19, CNOT3, THG1L, ZNF879, SULT2B1, SP3, GTF2IRD2B, PDCD11, FOXR2, ESRRG, ING3, CCND1, NFATC3, RAX, LHX5, FOXJ1, ZNF577, PRPSAP1, TBX10, VGLL4, MYBL1,
ZNF407, RNF4, POU3F1, NCOA5, HOXC4, ATMIN, NAPRT, ZNF281, RBM17, TCEA2, BCORL1, ETV2, NELFB, ZNF546, HES4, PDE3B, TTF2, PHF6, PANK4, NOTCH2, PAX9, VPS25, ELF3, CCNT2, RFC3,
ACLY, PRPF3, VRTN, OSGEP, HDAC5, HOXD10, ZNF697, NR2E3, ZNF680, HNRNPL, RAX2, EDC3, TAOK1, FOXC2, CUX2, NME9, NR1H4, ZNF284, ZNF135, EHMT1, WDR55, EGR3, DTX1, ZNF470, ZNF75D,
E2F1, SPHAR, EPC2, RIPPLY1, KDM1A, CHAF1B, POLR3K, SNAPC1, ZNF699, CPSF4, SOX6, BATF3, DACH2, RPL24, WDR4, POP5, NUP214, POLR2I, RBMY1E, FOXD4L6, KEAP1, TADA2A, NT5C3B, CLNS1A, ADCY10,
CCDC88A, VPS9D1, ZNF780A, HNRNPM, ADCY8, UBE2U, TGFB1I1, THOC3, ZNF426, ZNF530, FLAD1, ZNF268, RPL39, NUP35, GTF3C3, REST, SMUG1, DNASE2B, MLLT3, ESS2, KAT6B, DMRT3, POU5F2, ATP6V0A4, TFCP2L1,
MRGBP, NFE2L1, NADK, MCM4, POLA1, NFIC, KMT2C, ATF7IP2, MAP3K9, CREB3L4, ZNF584, INTS8, EGR4, ZNF705G, PTPN14, TFAM, INTS6, POU3F2, MBD3L4, ASH1L, TAF7, AGO2, ZNF181, PATL1, RRN3,
UBE2W, ZSCAN9, NFIX, SNRPD1, RBMS2, ZBTB44, HMGB1, SMC5, HARS2, RPL7, NUP155, ZIM2, DPYSL3, KLF5, DPF1, RPS27L, PALB2, TNIP2, ADNP, KDM7A, BARHL1, GZF1, BTG2, ZZZ3, PRPF18,
TOX2, COMMD8, APOBEC3G, NFE2L3, KAT5, PRPF38A, FOXD4L4, DICER1, EXD3, PKNOX1, MBD2, ENTPD2, ZIM3, GTF2H5, RFWD3, BRD8, NFE2, SRSF10, TOX3, ASCC1, RALY, ITPA, HLF, TARS2, PPP1R13L,
GABPB2, CSTF3, BCAS3, SKIC8, ZNF93, TBX19, RAN, PHTF1, THOC1, NUP85, DHX35, SMG8, UBTF, RPS8, RLIM, PAX8, TAF9B, BANF1, DMAP1, RUNX1T1, ADSL, TRERF1, DNMT1, NKX2-3, DDN,
PEG3, TRIM22, PLD6, INTS12, BPNT1, SUMO1, ZEB2, SUGP1, ZNF182, HUS1B, FEZF2, CREB3L2, PRKRA, DCP1A, TBL3, REV1, SETD1B, GTF3C6, ZNF350, ZNF429, SLC25A33, NOP10, CHD5, M1AP, NOP2,
GATAD2B, HAAO, KHDRBS3, SMARCA2, YBX1, RAD21L1, GEMIN7, E2F4, ZFAT, POLR2E, ZNF79, CACTIN, ZNF618, PABPC4, ZNF624, MLH3, HPRT1, LCOR, KDM5C, PITX3, TATDN1, KDM4B, ZNF80, RNASE11, E2F6,
ZNF205, RC3H1, NUP153, PRKAA2, HMG20B, EIF2AK2, PRAME, SNRPC, CTC1, INO80B, TCF7L2, TBPL2, CLP1, NR2F6, MTPAP, NUDT15, RPL3, INTS4, GLRX2, SMARCAD1, MEF2C, PTGER3, SNAPC4, CUX1, CDC7,
EYA3, RPP21, ZNF554, TET2, SP110, ZNF701, ZNF35, H6PD, NYNRIN, ATM, RAD17, PGAP1, TTF1, ERBB2, ZNF385A, TAF13, PRP4K, NELFA, SKOR2, XDH, PAPOLA, NSD1, SLC35D1, TFEB, KASH5,
CDKN1C, HACE1, CBX6, HOXB7, HOXD12, IL16, TOP2B, GTPBP3, EXD2, POLR2J, GLIS3, SMAD4, SMARCC1, PHB2, MTF1, POU2AF1, ZNF202, RCOR2, ZNF493, ZNF776, FSTL3, TPRKB, ING2, SP7, ZNF563,
MYOD1, HEY2, SMARCAL1, CPSF2, LCMT2, ZNF529, PSMC3IP, SNRNP70, ZBTB34, PHF5A, FEV, MED1, PNKP, ZNF211, EYA1, TRDMT1, RRM2B, ELF4, NR1I3, ADA, FEN1, ZNF562, PROX2, ZNF619, WDR48,
CIDEC, RBMS1, OVOL3, EID3, DLG4, ZNF550, DMTF1, CHEK1, DDX6, PRPF31, MORF4L1, EBF1, ZNF26, MESP1, NFIL3, HOXA1, AKAP17A, SNRPD3, NRBP1, TEX12, G6PD, FANCI, TK2, MARF1, ARL6IP4,
CTBP2, RPP30, RFC4, FOXD4L5, SHMT1, YLPM1, RBFOX2, BHLHE41, YY2, LCORL, GMPS, BRCC3, USP21, URI1, SMC2, NHLH1, MLH1, SMG1, HDAC3, KMT5A, HIC2, MYO18A, APP, ZBTB41, TERF2,
PER2, EARS2, TAAR1, POLR2G, AR, RPE, LMX1B, ARGFX, SLC35A3, KLF17, EXO5, ZNF566, NT5C, BRD3, PXDNL, JARID2, VARS1, TSHZ2, PCGF5, POLR2K, UCKL1, TFAP2D, HDAC7, SARS2, DUX4L4,
RTRAF, PPCDC, TGIF1, RPS15, ZNF233, EXOSC6, MRTFA, MUM1, RNASE2, MDFIC, CDC34, ZNF471, NR3C1, PAXBP1, NDUFS1, APOBEC3H, TIMELESS, GTF2E2, TAF3, RGS12, MRPL44, SCML4, GRSF1, ADRM1, EED,
USP3, NR1I2, POLR3A, NCAPD3, ZNF433, MED23, DDX54, RBBP4, ACAD8, DTD2, PPP4R2, PDX1, ARX, NKX6-1, PGLS, SP8, EBF3, AIMP2, SWAP70, SLC50A1, UXT, HOXA3, TICRR, ETV6, HOPX,
NDN, ZNF256, ZNF664, GTF3C1, WAC, LMO4, IGHMBP2, NPPC, SREK1, CDCA7L, CNOT12, TATDN2, HIF1AN, SAP18, EEF1E1, CDCA7, CNOT9, NDUFA10, RBMY1D, TADA2B, ZNF516, ALKBH8, PITX1, VIRMA, DHX36,
ZNF503, ADARB1, UAP1, ZNF568, HSPA8, ALYREF, SUZ12, MAMLD1, HOXA10, ZNF860, ENPP4, PARP4, MC1R, BRD7, ZFP41, E2F8, ZNF682, COMMD3, KHDRBS2, SAFB, ERCC8, PIAS2, ZSCAN5A, TXK, ALKBH2,
PRM2, PAX4, SERTAD3, ABT1, ZNF366, FAAP100, UCK2, PARN, USB1, ARNT, ACACA, ZNF548, RRP36, MIER2, PAPOLG, ZNF333, ATP5PD, RBBP8, ZNF792, MED11, WBP11, TCOF1, NME1, NEUROD1, ATF4,
PHF11, RBFA, NFATC4, ATP23, MGAT1, RERE, NFKBIZ, WTAP, COPRS, ZNF486, ZNF667, RCOR1, MTO1, PDE4D, PINX1, FAN1, PDE7A, FUBP3, ASCL4, DNASE2, OAS3, MED13, FOXP3, SUGP2, MDH1,
MMS19, TCEA1, ZNF200, U2AF1L4, DDX47, UTP18, UQCRH, PPCS, MEIOB, ZNF468, MAFK, IKBKG, TCEA3, CELF2, ZNF688, SURF1, BCDIN3D, GTF2E1, FANCL, TDG, ZNF417, POLK, TERT, ELK3, NR1H3,
CCNB1IP1, TTLL5, MEF2D, PWP1, BHMT2, ZNF732, ATP5MC2, PRPF40B, GFPT1, RPS25, ZNF444, HHEX, CNOT2, HMGB3, ZNF665, ERCC1, SETD3, SYNCRIP, INO80, RBL1, ASCL1, ATF2, EMSY, BABAM1, UBC,
PCLAF, DNAJC8, PABPC3, SRA1, SMURF2, SCX, FXN, POLR2B, FTSJ3, UVRAG, ZNF441, SBNO2, NUP98, CHD7, UCN2, MRM3, PDE4B, ELAC1, GNMT, TFDP2, DQX1, BRF2, BPTF, HIP1, DIS3L2,
HDAC1, HABP4, TSLIG1, SF3B4, URAD, ZNF501, RPLP0, UBL5, ZNF20, OGG1, GMPPA, PPRC1, PDE4A, RPS3A, NKAP, BAD, GNAS, OSR1, ESRP1, SRSF7, DCAF13, ZMYND15, ATG16L1, TCEAL2, ZNF22,
YBX2, LSM4, TOPBP1, KDM1B, ARRB2, ONECUT3, FOXN2, SCRT2, ZNF19, NAA15, LGALS3, NANOG, DCPS, STOML2, DHX30, ZNF461, SAP25, ATXN7L3, TWIST2, INO80E, ZNF511, POU5F1B, SLC23A1, TRMU, ETV4,
FOXB2, SMG5, NMRK2, VDR, RPS10, ETV3, SOX2, ZNF23, ENPP2, RPF1, MED30, ZNF518B, PARP3, CPSF3, MAX, AP5Z1, MACROD2, CSTF1, DDX11, INTS7, ESRRA, ZNF652, RPS29, ARID5B, THRAP3,
RAD21, RSRC1, GBX1, STAT4, HSF4, TRIT1, PABPC1L, PRPSAP2, UXS1, CDC14B, ZNF768, NOL9, HIBADH, HNF4A, CMPK1, BDP1, SCAF11, ZC3H12D, LBX2, FHL2, ZNF526, ZNF791, APOBEC1, RBM4B, GATA1,
SP9, NSF, ATAD2, DPF2, BCL11A, CDKN2D, MSH5, DHFR, JDP2, GTF2F2, ATP5MC1, DDX24, KLHL31, MITF, AIMP1, RBM5, ZNF121, RB1, XRCC4, LIN28A, ZKSCAN4, TFEC, FANCD2, NFYC, VGLL3,
ZBTB17, ZMIZ2, ZNF367, USP7, SF3A3, ZNF638, MAF1, POU3F4, PUS7L, IGFBP4, LONP1, ARID3C, NPR1, POU5F1, AMPD3, OLIG2, GLIS1, HOXC13, HR, RLF, PELP1, FANCM, ERCC4, FMO1, TCF24,
NOL8, SIN3B, RORC, KMT5B, RFC1, TP53I3, CIC, PPP1R9B, ZNF729, ZNF827, FIGNL1, HMGN1, AZGP1, DNTTIP1, H3-4, UPB1, DNMT3A, EXOSC1, ZNF438, TBPL1, DNMT3L, PRDM4, CENPU, ZBTB40, PHF20,
ZNF737, ZBTB12, NRL, SUPV3L1, RCL1, APOBEC4, ZNF17, NOVA1, LARP7, SMARCA5, AGO4, UNCX, DDIT3, MYCBP, DMRT2, ERCC6, ZNF451, ALKBH1, GMDS, MBD3L3, RPL26L1, ZNF74, TUT7, ZNF707, H2AC25,
CDK12, YARS2, HCFC1, GRHL2, NSUN5, DPYSL2, CALCOCO1, DRAP1, FOXD1, UPF2, SKIL, NME4, PAX6, AKIRIN2, NMNAT3, AK7, SHPRH, ZNF254, MAGEA1, DNAJA3, ELOA3BP, MXD4, PDE6B, RPS27A, RNASEH2C,
GFPT2, AMD1, BCL6, MAPK3, KPNB1, PIF1, SAMTOR, NAB2, IKZF4, SNRNP48, MRPL12, IDH1, GABPA, GATA5, MXD1, CDC5L, MARS1, BOP1, ZNF773, METTL15, PTGDR, FOXF2, EEF1A1, DDX17, MESP2,
MAF, CCAR2, ZNF91, POP4, MAML1, CC2D1B, CEBPG, SLC25A13, ZHX1, TDRKH, ARID5A, GRHL1, PARP1, PPM1A, HES5, ENDOU, ZNF705D, ATF3, TRMT10C, ZNF155, MAPK14, ZNF354B, CREBBP, BZW1, CRY2,
PPARG, CDK2AP1, ZNF274, ILF2, MED21, NGDN, PERM1, MAPK1, RFX5, ABRA, PPIL3, NME3, UCHL5, PARPBP, PLAGL1, AKNA, RBMY1A1, RARB, KLHDC3, POLR2L, YY1AP1, TBX20, ELOA, TRMT10A, PCBP1,
ACACB, FOXD3, TAF4, RBM25, USP9X, RPS12, DUSP11, NPAS4, GMEB1, TFAP2A, HIC1, ZNF134, RAD51, ZNF540, TARBP1, C1D, HIF1A, PAX2, YBEY, PRDM9, ZBTB49, AEBP1, WDR74, SOHLH1, DUS2,
MCM5, DNA2, TJP2, ZNF625, ZNF565, APRT, TSR3, RPRD1B, FOXK1, ELP1, RO60, CHTOP, ABCE1, TKT, UGP2, PIAS4, WASL, TET3, CGGBP1, RPL36, CNOT11, ZNF654, ZNF771, ZNF583, PRMT5,
CITED1, ATP6V0A1, PUDP, ZNF2, ZNF835, CREBL2, RBX1, POU1F1, ZNF16, PIWIL4, SREBF2, GPATCH1, BAZ2B, ZNF112, DHFR2, SWI5, TBXT, NMNAT2, EDRF1, PRMT6, HSPD1, ZMYM2, CGAS, MUTYH, DMRTC2,
CD40LG, NPAS1, TCEAL4, PHF2, DNTT, PIWIL1, MED6, BRD2, SP4, SOX30, EMG1, MLLT1, NME6, HINT1, EIF3E, DALRD3, BUD31, ZFP36, FOXD4L1, TRPT1, TEP1, SMG6, TAF5, SRRM2, RELB,
UBE2A, HDAC2, CNOT6L, MCM8, NARS2, POLG2, IRF9, RAD51D, POLR1E, TSR2, PKN2, EXO1, RPS9, NAB1, NFRKB, SCMH1, INO80D, KANK2, REPIN1, ZCCHC12, ZNF574, PTGES3, DDX23, ZNF502, LTF,
ZNF70, RRM2, TRIM71, DDX39A, ZNF248, SRY, NR1D2, EXOSC3, SNRPA1, NKX2-2, CHMP1A, CWC15, ZNF169, RIOX2, CEP164, ZKSCAN1, SAFB2, AGGF1, GPD1, HOXD3, FOXP1, WWTR1, QTRT2, ZNF703, RPUSD1,
CXXC1, WRN, CIRSR, HMGA1, HOXB13, BRPF1, RPL22, ZNF560, ADIRF, HDGFL2, PAX7, ZNF485, ASF1B, RBM28, MPP3, PTCD1, FOXD2, SF3B3, UBB, HEYL, ZNF431, XRN1, NSRP1, MYC, SMARCD2,
A1CF, AMPD2, ALDH6A1, AHCY, AHRR, ADAT1, ZBTB47, HSF1, ELF5, LHX3, LIF, COMMD6, CDC25C, MAT1A, PCBD1, EHF, PRPF8, ZNF460, TPI1, TBX22, PPAT, VSX2, EYA4, PPP2CA, FAM111A,
ZNF830, PMS2, ATRX, EID2, DCLRE1B, TAF1L, CBX7, FOXP2, CARD11, LRPPRC, SYCP1, ENTPD8, NRBF2, PPIE, MCTS1, GLI3, TXNRD1, BMAL2, UPP1, PDE10A, KRR1, POLR2A, SET, BHMT, GEMIN2,
ARID4A, PGM3, NUDT5, RRP9, ATN1, ZNF286A, ONECUT2, ELL, ATF6B, HOXC9, AK1, ZNF491, RPS7, SLBP, CCNO, RPAP2, ZNF440, ZNF709, TRA2A, PSMD14, TAL1, TSN, POLR3G, NCAPH2, PRDM13,
PABPC1, ASXL2, THAP7, MKX, HAND1, LRRFIP1, RIPPLY3, PARP2, ATOH8, ZNF133, HNRNPC, THOC7, FANCB, BAZ1B, CELF3, ING5, RELA, ATP2B2, ATRIP, NOC2L, TLX2, DHX29, KCNIP3, ZFP92, DBR1,
TDP1, ZNF282, RRAGC, ZNF264, UTP3, CTIF, DCK, ESRRB, GTF2I, DUS3L, ZIC2, PPIA, LIN28B, SMNDC1, SUB1, ATOH7, SNRNP25, NUP54, ZNF283, CDX2, ELL3, ZNF785, SRRM1, NR2C2, POLE3,
CDC45, SLC23A2, TTN, ALKBH4, HDAC9, FOXA3, LEO1, WDR12, MBD4, ORC1, LZTS1, SETD2, POLD1, TFE3, HDAC11, CSRNP2, ATG16L2, TP53BP1, DPAGT1, TOPORS, SMC6, PNP, MPHOSPH8, NEUROG3, ZKSCAN5,
SMYD1, PRORP, DDX21, ZNF658, PRTFDC1, CMTR1, ZBTB46, CARS2, MECOM, BAZ1A, BICD1, PRIMPOL, SNRNP35, ZNF84, CETN2, CREBZF, ZFP57, HOXD11, NUDT7, SPIN1, EXOSC5, PUF60, E2F5, EID2B, UBE2D3,
GATB, CAT, ZBTB5, IRF8, DUT, CRTC3, RSF1, ZNF569, PDGFB, PRDM6, ELOA3DP, ASCC3, ZNF230, NUDT9, PAXIP1, ZNF544, RBM27, ARID2, SETMAR, HOXC10, RPL32, FOXA1, SPRTN, ETF1, ZNF711,
NSUN4, SNRPD2, SFSWAP, NT5C2, ZNF684, REV3L, SMG9, LARS1, NTHL1, POU2F3, GATA3, LMCD1, TCF15, URM1, ZNF770, ELAVL4, SCAND1, RCBTB1, BCL9L, PUS10, EYA2, DNMT3B, IMP4, NOTO, ZNF439,
POLD4, ID4, HEXIM1, ZNF317, DLG1, PARP14, TFIP11, KLF8, RBM6, SETDB1, MOCS3, SLC28A2, SAMHD1, ZGLP1, RRP8, GEN1, GUCY2D, DYNLL1, SOX13, UQCRB, PCGF2, STAT1, NONO, SOX4, KIF22
